microRNA set: negative regulation of megakaryocyte differentiation (GO:0045653)
Species: Homo sapiens
Database: miEAA, GO Annotations mature

microRNAs (1):
hsa-miR-486-3p
